symmetric cell division
Homo sapiens, Gene Ontology annotations

Cell division in which both daughter cells are of the same type.

Identifier: GO:0098725
Parent terms: is a cell division
Aspect: biological process
Evidence codes: IEA electronic annotation; ISS sequence or structural similarity

Genes annotated directly (1):
- SAPCD2 (suppressor APC domain containing 2): involved in, ISS; IEA
